Organism: Caenorhabditis elegans
Source: WormEnrichr library Coexpression Predicted GO Biological Process 2018
Set type: genes predicted for the term from their co-expression with genes already linked to it

Genes (200):
syd-1, marc-5, slo-2, nsf-1, rbf-1, npr-16, unc-16, F54C9.7, snt-3, lgc-30, rimb-1, gcy-28, egl-47, lgc-57, ubc-17, rab-3, ccb-1, egl-3, sad-1, scd-2, flp-7, mod-1, cal-4, K11H12.9, hif-1,
egl-19, lgc-58, kin-1, cdka-1, mca-3, npr-18, mgl-2, egl-2, unc-58, unc-104, ncr-1, unc-77, cpna-5, gpa-7, pde-1, pde-6, gpa-2, lad-2, gbb-2, tyra-3, ser-1, ser-3, unc-79, mef-2, F21D12.3,
ncx-4, lgc-46, rga-6, unc-14, unc-103, flp-9, flp-18, npr-28, tag-180, cfi-1, lgc-56, ace-2, mnk-1, cwp-5, cmk-1, unc-80, odr-10, ckk-1, ptl-1, glr-5, daf-5, gcy-15, acr-5, klu-1, cho-1,
egl-8, ckr-2, unc-49, cha-1, mgl-3, glc-3, sbt-1, mec-4, amt-3, camt-1, unc-41, nca-2, mec-18, dop-3, pde-4, unc-31, glr-3, gnrr-4, dyn-1, tbc-8, lin-14, nhr-6, snet-1, pde-3, tom-1,
eat-4, dop-2, nkb-1, npr-27, lron-14, sma-9, zfh-2, unc-18, gar-2, trp-1, twk-39, ceh-24, ptp-3, pck-1, nlp-14, unc-13, cat-1, aex-3, gar-1, olrn-1, ser-4, dlk-1, pdfr-1, ida-1, unc-36,
K09E9.4, egl-10, sulp-1, lgc-50, egl-21, grk-2, madd-4, lin-59, acy-2, mec-1, plc-1, lgc-31, gbb-1, unc-26, tax-6, saeg-1, tbc-17, unc-32, abts-3, F10E7.9, trk-1, tbc-16, unc-17, unc-9, gcy-7,
hda-4, avr-14, twk-7, ceh-17, aat-5, kcc-2, unc-2, pkc-1, ubc-21, snt-1, M03C11.1, dkf-2, unc-73, egl-36, rpm-1, flp-1, npr-14, dop-5, klu-2, jph-1, clip-1, slo-1, trp-2, cab-1, ceh-14,
unc-10, npr-3, daf-4, jnk-1, daf-37, dgk-1, dop-1, unc-25, gpcp-1, nep-2, kin-2, lgc-39, egl-4, sta-1, kcnl-2, snt-4, cpna-4, ubc-8, cccp-1, gpa-3, unc-7, qui-1, unc-64, tpa-1, bug-1

Gene set: positive regulation of neuromuscular junction development (GO:1904398)
